membrane raft polarization
Rattus norvegicus, Gene Ontology annotations

The clustering and aggregation of a membrane into domains. This serves as a mechanism to compartmentalize cellular activities and to establish cell polarity.

Identifier: GO:0001766
Synonyms: lipid raft polarization; membrane polarization
Parent terms: is a membrane raft distribution
Aspect: biological process
Evidence codes: ISO sequence orthology

Genes annotated directly (1):
- Dock2 (dedicator of cytokinesis 2): acts upstream of or within, ISO
